# Regulation of Leukocyte Activation (GO:0002694)

Organism: Homo sapiens
Source: Enrichr library GO Biological Process 2026
Set type: genes annotated to a Gene Ontology biological process
Resource: http://www.geneontology.org/

Genes (15):
- PLSCR1 (phospholipid scramblase 1)
- MCUB (mitochondrial calcium uniporter dominant negative subunit beta)
- PJA2 (praja ring finger ubiquitin ligase 2)
- CD74 (CD74 molecule)
- GPR137B (G protein-coupled receptor 137B)
- LYN (LYN proto-oncogene, Src family tyrosine kinase)
- GPER1 (G protein-coupled estrogen receptor 1)
- MYO18A (myosin XVIIIA)
- PLA2G2A (phospholipase A2 group IIA)
- LCK (LCK proto-oncogene, Src family tyrosine kinase)
- MIF (macrophage migration inhibitory factor)
- MFHAS1 (multifunctional ROCO family signaling regulator 1)
- CD200 (CD200 molecule)
- SHPK (sedoheptulokinase)
- PLA2G10 (phospholipase A2 group X)
